Organism: Homo sapiens
Source: miEAA, miRWalk GO mature

microRNAs (14):
hsa-miR-9-5p, hsa-miR-199a-5p, hsa-miR-26b-5p, hsa-miR-34b-5p, hsa-miR-7-5p, hsa-let-7a-5p, hsa-miR-103a-3p, hsa-miR-34c-5p, hsa-miR-124-3p, hsa-miR-335-5p, hsa-miR-16-5p, hsa-miR-1-3p, hsa-miR-877-3p, hsa-let-7b-5p

microRNA set: GO0030193 regulation of blood coagulation
